# PDE4D haploinsufficiency syndrome ORPHA:439822

Organism: Homo sapiens
Source: Enrichr library Orphanet Augmented 2021
Set type: genes associated with a disease
Resource: http://www.orphadata.org/

Genes (101):
- AAK1 (AP2 associated kinase 1)
- AK9 (adenylate kinase 9)
- AKAP13 (A-kinase anchoring protein 13)
- AL356053
- ANKRD36 (ankyrin repeat domain 36)
- ANKRD44 (ankyrin repeat domain 44)
- ARHGEF3 (Rho guanine nucleotide exchange factor 3)
- ATM (ATM serine/threonine kinase)
- ATXN1 (ataxin 1)
- B3GALT2 (beta-1,3-galactosyltransferase 2)
- BLTP1 (bridge-like lipid transfer protein family member 1)
- BRD10 (bromodomain containing 10)
- CCDC7 (coiled-coil domain containing 7)
- CCSER2 (coiled-coil serine rich protein 2)
- CDK17 (cyclin dependent kinase 17)
- CEP85L (centrosomal protein 85L)
- CLK1 (CDC like kinase 1)
- CLK4 (CDC like kinase 4)
- CNOT6L (CCR4-NOT transcription complex subunit 6 like)
- CRBN (cereblon)
- CREBRF (CREB3 regulatory factor)
- CSGALNACT1 (chondroitin sulfate N-acetylgalactosaminyltransferase 1)
- CYLD (CYLD lysine 63 deubiquitinase)
- CYSLTR2 (cysteinyl leukotriene receptor 2)
- DENND4A (DENN domain containing 4A)
- DNAJB14 (DnaJ heat shock protein family (Hsp40) member B14)
- DPYD (dihydropyrimidine dehydrogenase)
- EPC1 (enhancer of polycomb 1)
- FAM228B (family with sequence similarity 228 member B)
- FBXL3 (F-box and leucine rich repeat protein 3)
- FOXP1 (forkhead box P1)
- GPR155 (G protein-coupled receptor 155)
- GPR22 (G protein-coupled receptor 22)
- GPRIN3 (GPRIN family member 3)
- HIPK3 (homeodomain interacting protein kinase 3)
- HIVEP2 (HIVEP zinc finger 2)
- HYCC2 (hyccin PI4KA lipid kinase complex subunit 2)
- INO80D (INO80 complex subunit D)
- ITK (IL2 inducible T cell kinase)
- KAT2B (lysine acetyltransferase 2B)
- KIAA0825 (KIAA0825)
- KLF12 (KLF transcription factor 12)
- KLHL24 (kelch like family member 24)
- KLRD1 (killer cell lectin like receptor D1)
- LNPEP (leucyl and cystinyl aminopeptidase)
- LRRN3 (leucine rich repeat neuronal 3)
- LYST (lysosomal trafficking regulator)
- MAP3K2 (mitogen-activated protein kinase kinase kinase 2)
- MBD5 (methyl-CpG binding domain protein 5)
- MIER1 (MIER1 transcriptional regulator)
- MIGA1 (mitoguardin 1)
- MLLT3 (MLLT3 super elongation complex subunit)
- MYCBP2 (MYC binding protein 2)
- N4BP2L2 (NEDD4 binding protein 2 like 2)
- NCOA7 (nuclear receptor coactivator 7)
- NDUFB4P2 (NADH:ubiquinone oxidoreductase subunit B4 pseudogene 2)
- ODF2L (outer dense fiber of sperm tails 2 like)
- PAG1 (phosphoprotein membrane anchor with glycosphingolipid microdomains 1)
- PCMTD1 (protein-L-isoaspartate (D-aspartate) O-methyltransferase domain containing 1)
- PDE3A (phosphodiesterase 3A)
- PDE4B (phosphodiesterase 4B)
- PDE4D (phosphodiesterase 4D)
- PDE7B (phosphodiesterase 7B)
- PHC3 (polyhomeotic homolog 3)
- PIK3C3 (phosphatidylinositol 3-kinase catalytic subunit type 3)
- PNRC1 (proline rich nuclear receptor coactivator 1)
- PTPN4 (protein tyrosine phosphatase non-receptor type 4)
- RALGAPA1 (Ral GTPase activating protein catalytic subunit alpha 1)
- RAPGEF6 (Rap guanine nucleotide exchange factor 6)
- RC3H1 (ring finger and CCCH-type domains 1)
- RICTOR (RPTOR independent companion of MTOR complex 2)
- RNF19A (ring finger protein 19A, RBR E3 ubiquitin protein ligase)
- RORA (RAR related orphan receptor A)
- RPS6KA5 (ribosomal protein S6 kinase A5)
- SCAPER (S-phase cyclin A associated protein in the ER)
- SENP7 (SUMO specific peptidase 7)
- SLFN12L (schlafen family member 12 like)
- SMAD2 (SMAD family member 2)
- SNRK (SNF related kinase)
- SOS2 (SOS Ras/Rho guanine nucleotide exchange factor 2)
- SPEF2 (sperm flagellar and cilia associated 2)
- SPOCK2 (SPARC (osteonectin), cwcv and kazal like domains proteoglycan 2)
- STAT4 (signal transducer and activator of transcription 4)
- SYNE1 (spectrin repeat containing nuclear envelope protein 1)
- TCP11L2 (t-complex 11 like 2)
- TET2 (tet methylcytosine dioxygenase 2)
- TOGARAM2 (TOG array regulator of axonemal microtubules 2)
- TTN (titin)
- USP47 (ubiquitin specific peptidase 47)
- VPS13C (vacuolar protein sorting 13 homolog C)
- WHAMMP3 (WHAMM pseudogene 3)
- XRN1 (5'-3' exoribonuclease 1)
- YAF2 (YY1 associated factor 2)
- ZBTB16 (zinc finger and BTB domain containing 16)
- ZBTB20 (zinc finger and BTB domain containing 20)
- ZBTB25 (zinc finger and BTB domain containing 25)
- ZC3H6 (zinc finger CCCH-type containing 6)
- ZFX (zinc finger protein X-linked)
- ZNF292 (zinc finger protein 292)
- ZNF383 (zinc finger protein 383)
- ZNF831 (zinc finger protein 831)
